Curated Gene Ontology annotations of one organism
Evidence codes: IDA direct assay

cellulase activity (molecular function, GO:0008810)
- C0HLV0 (Endoglucanase gh5): enables, IDA PMID:33892036

Organism: Fomitopsis meliae
